Gene set: MP:0000512 intestinal ulcer
Species: Mus musculus
Database: Enrichr library MGI Mammalian Phenotype 2017
Set type: genes associated with a phenotype

Genes (19):
Abcb1b, B3gnt6, Cgn, Fads2, Gnai2, Gpa33, Il2, Ltbp4, Mmp7, Muc2, Nfil3, Nlrp6, Pglyrp1, Pglyrp2, Pglyrp3, Plg, Tcra, Trp53, Vdr
